Organism: Homo sapiens
Source: Harmonizome
Gene-disease associations curated from genetic association studies

MC4R (obesity; bulimia nervosa; disease cluster belonging to disease group metabolic (Genetic Association Database))
ALDH2 (ectodermal dysplasia; esophageal neoplasms; neoplasms, squamous cell; oesophageal neoplasm; disease cluster belonging to disease group cancer (Genetic Association Database))
TP53 (activation of the c-k-ras-2 protooncogene; disease cluster belonging to disease group other (Genetic Association Database))
VDR (calcific aortic valve stenosis; A type of aortic valve stenosis associated with calcification of the aortic heart valve. (Human Phenotype Ontology, HP_0005173))
BCO2, IL18 (interleukin-18; disease cluster belonging to disease group immune (Genetic Association Database))
WT1 (abnormal urogenital development; disease cluster belonging to disease group developmental (Genetic Association Database))
CFTR (cystic fibrosis; polycystic kidney, autosomal dominant; disease cluster belonging to disease group other (Genetic Association Database))
TNF (fatty liver; fibrosis; liver diseases; disease cluster belonging to disease group unknown (Genetic Association Database))
COL1A1, ESR1, NR3C1, VDR (leukemia ; bone mineral density; disease cluster belonging to disease group cancer (Genetic Association Database))
GCH1, SGCE, TBP, TOR1A (dystonia, primary; disease cluster belonging to disease group neurological (Genetic Association Database))
APOA1 (cholesterol; lipoprotein, ldl; atherosclerosis, coronary; disease cluster belonging to disease group metabolic (Genetic Association Database))
TCF7L2 (diabetes mellitus type ii; diabetes mellitus, type 2; hyperglycemia; insulin resistance; disease cluster belonging to disease group metabolic (Genetic Association Database))
NOS3 (cholesterol, ldl; hypertension; c-reactive protein; fibrinogen; homocysteine; white blood cell count; disease cluster belonging to disease group metabolic (Genetic Association Database))
VDR (blood lead concentration in children.; disease cluster belonging to disease group other (Genetic Association Database))
MED12 (schizophrenia; manic depression; disease cluster belonging to disease group psych (Genetic Association Database))
CHI3L1, IL13, PLAUR, TGFB1, TNF, TSLP (asthma; bronchial hyperreactivity;; disease cluster belonging to disease group immune (Genetic Association Database))
F12 (thromboembolism, venous; factor xii levels; disease cluster belonging to disease group cardiovascular (Genetic Association Database))
F2, F5, MTHFR (ischemia; thrombosis; disease cluster belonging to disease group cardiovascular (Genetic Association Database))
CYP21A2 (hirsutism; hyperandrogenism; disease cluster belonging to disease group unknown (Genetic Association Database))
MTR (recurrent cardiovascular event; disease cluster belonging to disease group unknown (Genetic Association Database))
F2, F5, MTHFR (thrombophilia; thrombosis; disease cluster belonging to disease group hematological (Genetic Association Database))
PTX3 (ptx3 production and fertility; disease cluster belonging to disease group reproduction (Genetic Association Database))
DEFB1 (cystic fibrosis; candida; disease cluster belonging to disease group infection (Genetic Association Database))
VHL (von hippel-lindau disease; von hippel-lindau syndrome; disease cluster belonging to disease group unknown (Genetic Association Database))
F2, F5 (complication, cardiovascular pregnancy; fetal death; pregnancy complications, cardiovascular; thromboembolism; disease cluster belonging to disease group cardiovascular (Genetic Association Database))
F5 (dyspnea; pulmonary embolism; pulmonary embolisms; venous thrombosis; disease cluster belonging to disease group cardiovascular (Genetic Association Database))
CDH1 (gastric carcinoma risk; disease cluster belonging to disease group cancer (Genetic Association Database))
IL1B, IL1RN, IL6, TNF (critical illness; multiple organ failure; systemic inflam response synd; systemic inflammatory response syndrome; disease cluster belonging to disease group immune (Genetic Association Database))
GNB3 (heart diseases; myocardial infarction; disease cluster belonging to disease group cardiovascular (Genetic Association Database))
GSTM1, GSTP1, GSTT1 (drug eruptions)

Collection: GAD Gene-Disease Associations
